Organism: Canis lupus familiaris
Source: Gene Ontology annotations
Aspect: molecular function
Evidence codes: IEA electronic annotation

Genes annotated directly: contributes to, IEA (5):
- ATP6V1D (ATPase H+ transporting V1 subunit D)
- ATP6V1A (ATPase H+ transporting V1 subunit A)
- ATP6V0D1 (ATPase H+ transporting V0 subunit d1)
- ATP6AP1 (ATPase H+ transporting accessory protein 1)
- ATP6V0C (ATPase H+ transporting V0 subunit c)

GO term: guanyl nucleotide exchange factor activator activity
Binds to and increases the activity of a guanyl nucleotide exchange factor.
Identifier: GO:0160124
Parent terms: is a enzyme activator activity
